RFX2 (regulatory factor X2)
Homo sapiens, ChEA3, ReMap ChIP-seq library

Content: genes near the strongest ChIP-seq peaks of the factor, merged over experiments

Putative targets (1447):
MT-ND3 MT-TG MT-TR MT-ND4L MT-ND4 MT-TH MT-TS2 MT-TL2 MT-ND5 MT-CO3 MT-ATP6 MT-ATP8 MT-TK MT-CO2 MT-TD MT-TS1 MT-CO1 MT-TY MT-TC MT-TN MT-TA MT-TW MT-ND6 MT-TE MT-CYB
MT-ND2 MT-TM MT-TQ MT-TI MT-ND1 MT-TL1 MT-TT MT-TP MT-RNR2 MT-TV MT-RNR1 MT-TF PDE4A CDC37 PRKCG ACADVL ZNF324 DLG4 MIR1181 MYADM RAD9A TTC16 ZNF446 MIR324 PTRH1
CFAP157 ZNF324B TOR2A THAP10 POLL CFAP61 TXNDC17 MAPK10 EFCAB7 STRN4 KIAA0753 ENDOV RSPH1 CDKN2A SLC37A1 DNAH7 FBXO36 TBCEL MAPRE3 POLRMT CHLSN PTPN13 CFAP298 IFT70B PPP5C
KLHL18 TTC23L ANKS3 DMWD NUDT2 DNAAF8 TM9SF1 PRKAR1A OTUB1 PIN1 THNSL1 RPP38-DT RPP38 CDKN2B-AS1 TRIP12 PICK1 KIF9 FKRP DAAM1 RSPH14 RAB36 BAIAP3 QTRT1 CRNKL1 MIR5707
RNU6-1337P NAP1L1 PACRGL LINC00229 MIR4730 BRMS1 RIN1 LINC01022 ZFP90 GTF2F1 DNAH2 ZNF213 MIR6790 MBD4 EFCAB12 IFT122 ZNF132 FGF22 IPO4 DNAAF3 RN7SL488P ADISSP SPEF1 B4GAT1 UBL5
MIR92B MTX1 FBXL12 THBS3 SYT5 CIB1 PTPRN2 GDPGP1 EFNB3 MAPK7 B9D1 ACBD7 MIR6885 MCM7 CNPY4 MUC1 TAF6 AP4M1 MIR7-3HG DVL2 RNU4-36P ZNF213-AS1 MIR23A TSSK4 MIR27A
DMPK MIR24-2 DBN1 MED31 SSH3 C17orf100 MIR7-3 KDM6B TMEM88 CYB5D1 FXYD5 IQUB COX8A CENPB CDC25B ZNF205 NR1D1 MSL1 NDUFA5 IGKV2D-40 VRK3 ZNF473 MIR3158-1 RNU7-123P FXYD7
CDKN2B RN7SL693P LGI4 MIR4520-1 NANOS3 TNNI3 RNU6-964P MIR649 SLC7A4 MUL1 CAMK2N1 SPOCD1 RNU6-45P LRRC74B PRR7-AS1 MBLAC1 CD248 DNALI1 MIR106B MFAP4 MIR93 MIR25 PRR7 SNIP1 DPCD
KIF24 PHF23 TSR3 GNPTG FXYD1 MIR3940 MIR3911 PCF11-AS1 PCF11 ANKRD42 CHMP4A DNM2 POLD4 PSPN GNL2 MIR638 FBXO36-IT1 P2RX6 TRIR TNPO2 SNORD41 FBXW9 GET3 MDP1 ASB15
TYK2 MEAF6 CYTH2 COPS6 ZNF500 RSPH6A SLC4A3 ZFAND2A GABARAP BRCA1 STK11IP ASGR1 NBR1 LMTK3 IGKV1D-39 REC8 NGRN DLEU2L TNNT1 SIX5 ZNF584 IFT56 GOLGB1 TMEM67 CFAP47
CHCHD3 KIF18A DPH3 KCTD10 SNRPF WDR7 KIAA0825 CFAP52 IGBP1 DNAAF11 ALS2 ERICH6 NME9 CFAP69 CCDC191 DPAGT1 STXBP4 C20orf96 BBS12 NKAPD1 TRMT5 KIF23 FAM204A COQ6 FAM187A
TBC1D32 TCTN3 PIK3R4 PCNX4 DHX57 LETM2 DZANK1 LYRM2 AGBL3 EFCAB6 SLC25A27 TMEM107 SPICE1 ARMH1 SPATA17 DNAH12 WDR41 STX8 IQCH WDR93 PBX4 THTPA BBS1 EFTUD2 CEP162
ING1 PPAN-P2RY11 BTD MYG1 CEP89 DYNC2LI1 LINC01167 EIF2S2 GLB1L CIMIP5 MORN5 DNAAF2 PEX11A FANCI MORN2 NRAV COX11 DNAH6 PPP1R7 TRIT1 CCDC32 ENO4 TOGARAM1 RNF139-DT ZNF214
LINC00630 COG7 RPL35A TTF1 CHURC1 CSNK1G1 C16orf46 FAM229B CYP39A1 BLZF1 JKAMP MOCS3 CCDC30 NME7 NEK10 STK16 METTL15 OSCP1 AGTRAP MORN4 KATNIP DCP1B IFT38 GEMIN6 DNAAF6
DNAI7 MICOS13 MRPS21 PANO1 MVK L3HYPDH DNAAF4-CCPG1 NPHP1 AGPAT5 SPATA24 MCPH1-AS1 EFHC1 MPZL3 CCDC60 COQ4 C19orf44 GFM2 AANAT TMEM234 CCS CFAP20 UBB CCDC175 IFT74-AS1 CYB5B
TMED1 TIGD4 DDC-AS1 ZNF629 CFAP96 DDX31 ODAD4 PREPL PPAN REEP6 USP54 DRC3 NEK2 TMEM53 PCSK4 YIPF3 SRSF7 RNF139 SLC25A14 MDH1 ZSWIM1 CCN3 FAM221B FBXO16 DCDC1
ZNF84 CFAP210 CENPH LRRC46 CASP9 CFAP54 B9D2 HNF4A TRUB2 ETFRF1 TSPYL4 SAXO2 PSMC3IP PRKCSH CFAP36 TUBE1 NDUFA8 NLRP14 TLCD3B L3MBTL2 TMF1 FAM174A RFC2 ZNF862 MZF1
RIIAD1 UBE3B PHOSPHO2 GPA33 PROSER3 HSP90B1 CSTPP1 MICOS10 NUMA1 DBF4B NBL1 ARL3 DNAJC24 ZNF165 ZNF184 COPS3 WFDC3 RPGRIP1L DRC7 DNTTIP1 DNAJC16 LINC01572 DSE RGL1 UBXN6
IFT172 FBXL13 PRDM4 TTC21A C19orf38 SPATA4 SLC60A2 ACO2 UBC UFSP2 EFL1 KLHL23 GRHL2 ARL13B CFAP300 TCTN2 PPP1R21 TMEM242 FTO EFNA4 AXDND1 PIH1D2 CCDC87 POLR3F WDR31
ARL6 DYNC2I1 SPA17 FAAP24 SUGT1 CHURC1-FNTB FAM161A E2F5 CDK20 CACUL1 OXNAD1 IRAK1BP1 CAMKMT PPP1R37 LMAN2L SDCBP2-AS1 IRAG1-AS1 RNF25 DUSP18 INO80B-WBP1 ACLY SOX2-OT ZNF19 PPP2R1A TM9SF4
ITFG2 STK36 CCT2 NBAS DYRK1A DNAJC19 CFAP299 ARMC10 KIF3B HSPB6 CALR3 MOK EIF2S1 FAM227A THADA CDK2AP2 DPM1 UBL3 CBY1 MRPL10 NIFK-AS1 GPATCH2 TNPO3 ULK4 NEK5
ODF2L HSD11B1L ETV1 TTC5 AGBL4 IFT81 UBE2O C5AR1 SRFBP1 IFT70A JUN CFAP57 RNF141 CNOT8 SLC38A6 PHF5A IFT57 MICOS10-NBL1 GOLM2 DNAL1 ZFHX2 KIF14 SRSF1 TMED10 SMPD3
BBIP1 SLF1 LMBRD1 NPHS1 TSEN2 ELMOD2 FAM185A CXXC1 TXNL1 GPR107 PRMT5 TRIM2 ATG4C HSPH1 DUS3L INO80B WDR73 PLIN5 MTBP NCOA5 LINC01765 ASB7 MRPL13 TMED8 ARFIP1
SIX3-AS1 MTF1 GTF3C4 TTC8 FZR1 NUP62CL CHD4 U2AF2 DCAF15 CLASP1 SFXN2 KBTBD4 MIB2 DAD1 AP1S1 ZNHIT1 SYS1-DBNDD2 PHC1 RARS1 HMG20B SIX3 GTF3C1 SIPA1L1 YWHAQ SF1
NSA2 BTRC STOML2 SPATA2 VCF2 MAPKBP1 RUFY2 TMEM254-AS1 CTU1 VPS13C MIR3913-1 CIPC CCDC40 GLCE EIF3I BBS5 BABAM2 ZNF76 CEP152 PARS2 PUM1 G2E3 SMG7 ZNF260 AAGAB
TPGS1 CIMAP3 WDTC1 THG1L ERICH6-AS1 SMG7-AS1 GOSR1 LINC02288 UVRAG HSPBP1 UBE2I TMEM237 SANBR AKAP11 DYRK1B PIK3R2 MIR3652 PLOD3 ATP6V1D FAM161B LPO ITFG2-AS1 PEF1 WIPF2 DHX40
ARPC5 TP53 TCP10L PEX5 CLPTM1 TOM1L2 GORASP1 LRTOMT SHOC2 SYVN1 RSPH3 ZSCAN10 WARS2 LINC01778 MMAB HACL1 NACAD DNAAF19 MYPOP NQO1 TMEM254 JOSD2 RAVER1 MKS1 ITSN1
ARF6 TREX1 ODAD3 DUSP3 RNU7-1 E2F8 PASK HSPA12A GCC2 ODF2 SAMD15 DUSP6 RFX1 DM1-AS G3BP1 LRRC4B SPATA7 KMT5C RNU6-92P DNAJB13 UBN2 SSBP2 DGUOK SLC27A1 ATOX1
RBKS ARG2 LINC02123 DDX23 SPATA18 SFR1 TEX2 CARS2 KCNK15-AS1 EXTL2 CIMIP6 PEX6 FBXL14 TAT-AS1 SLC25A22 PCGF1 SLC30A7 SWSAP1 LINS1 ID1 ABHD14A-ACY1 ZBBX JUN-DT KCNK15 TBC1D16
FAM222A ZPLD1 PODNL1 RAP2A ZNF24 GEMIN7-AS1 CACNG7 KCNH4 LCORL LINC02560 TAF6L CIRBP ESRRA PBX3 CEP41 MIR4638 RNU6-1061P SPATA2L ATP1A3 ING2 UFC1 PIM2 SH3GLB2 SNORD105 FAXDC2
C12orf57 TRIM41 RBBP6 MIR1180 ACTR6 LINC01863 SYS1 USP30-AS1 MTRNR2L1 RNU6-103P BTBD3 ZMAT2 APLP1 COX19 GDF1 ADGRE5 RN7SKP66 MFSD12 BLACAT1 NQO2 LINC01011 IL17RA MIR5094 MIR5188 C1QTNF9-AS1
PTPN6 PCBP4 CASKIN1 CHST12 CFAP97D1 ZNF574 BRSK1 CRYZL1 GNB2 RNU5E-10P LINC00570 ALKBH7 ADAMTSL5 PLK5 ITPKC MIR6073 CERS1 COXFA4L2 CNOT12 LBX2 CCDC142 MRPL53 MOGS WBP1 TTC31
LBX2-AS1 LINC01833 LINC01828 KHSRP PITPNM1 SNORD118 MIR3193 RNU6-511P LINC01166 RFC5 RNU6-1310P CFAP77 GRIK5 LINC01168 MIR3192 COQ8B PTPN21 ANGPTL6 MIR3136 WRAP53 LINC01852 SNORD105B RNU6-651P DNAJC7 PRCC
C19orf84 FZD3 AKNA FUZ ZBTB46 LINC01521 NSD3 FBXL16 ASPDH MIR6719 SLC16A8 SDCBP2 CACNA1G-AS1 YIF1A TMEM151A PER2 RNU4-92P MIR4758 RPUSD2 SLC51B CRB2 CNIH2 CRIP1 ABHD11 PFDN5
RNY1P11 PATZ1 RNU6-483P NMB RPPH1-2P GAS2L1 RNU7-179P VAC14-AS1 ABHD14A GLIPR1L1 MED25 ZNF875 RGS14 LRG1 FNDC11 DOHH CACNA1G MIR6751 TMEM150B RN7SKP239 RNU4-32P USP21 P2RY11 MIR4653 MIR181C
METRN RNF225 HCRT MRPL24 RNF223 MEOX1 SRMS RN7SL835P ASS1 C16orf90 RNU7-195P SLC35A2 FNDC4 ADCY5 MIR181D TLX2 THAP7 RPL36 PROS1 CYP2W1 MMP17 PEA15 TRIM46 ANKRD13D LKAAEAR1
C2CD2L DBP PPP2R5D ELN C2CD4A ZCCHC3 PRR22 RNU6-992P MBD1 LIM2 RNU6-613P NKIRAS2 LRRC73 THAP7-AS1 ZNF3 CATSPERZ ZNF579 CELF3 SPATA25 KRTCAP2 SNED1 RNU6-195P ICAM3 LINC01258 PPP2R5B
KCNH2 PIGO ZMYND12 RNU6-20P SEPTIN12 RNU6-398P RNU6-950P CDKN2A-AS1 RN7SKP213 PI4K2A ATG2A SMIM22 PPCS GCKR ACY1 CEND1 CDC14A LINC02480 ABHD14B RN7SL12P TRMT44 POLR1C TRPV4 ROGDI MIR6793
MIR4497 RNA5SP372 EP300-AS1 ZKSCAN1 WDR13 ZDHHC11B TBC1D19 TUBA4B LINC02289 CASC3 LINC00566 TEDC1 MIXL1 FAM180B RNU6-108P PADI6 MIR1249 BICDL3P STAC3 HARS1 RNU7-90P FCHO1 SLC6A1 PROB1 POLR2G
MIR3165 LINC01509 RASL10A ACBD4 NXNL1 ABHD4 RNU6-851P RN7SL823P C20orf181 SPTBN2 RNF126 HARS2 PLAA CRIP2 CTSA BSPRY DUSP15 APOC2 TTLL9 DEFB133 RUFY1 CDK15 NEMP1 IFT74 PLCD3
B4GALT6 RNU6-189P PRKD2 MIR6784 SCRN2 CIRBP-AS1 CBR1 INTS8 INTU MLST8 MIGA2 EPHX3 TSPAN2 OSBPL7 GTSF1L LIN37 PHLDB1 DNAAF4 LPAR2 MALAT1 NAB2 TGFB1 RBM23 NEURL2 SPP1
RPN1 DRC9 RNA5SP535 LMLN OPRL1 RN7SL265P RN7SL819P PRMT5-AS1 MIR190B LINC00589 RGS19 FNBP1 EPOR MIR625 MLX LINC02099 CDC42BPG ANTKMT NUP214 FIGNL1 CAMKV LMAN2 VTRNA1-1 BNIP5 ALDOA
C19orf25 CCDC117 TRMT112 PRDX5 TAF1B CIART TMEM253 TPM3 RNU2-59P KBTBD2 MIR8079 PLIN1 RGL3 CD52 VGF SLC25A46 GPHA2 ZC3H14 VPS9D1-AS1 NANOS2 HNRNPA1L2 WDR45B RPL18 CA4 UBXN11
KLHDC4 PDE12 MIR557 IRF2BPL ACOX3 TUBA1A LINC01841 MIR4746 SPHK2 RNU6-1330P MIDN MPZL2 LSM11 AP1G2 LRFN1 MIR152 PPOX RPLP2 LINC00028 TAT MIR148B RNU6-881P MARK4 TMEM232 PIDD1
LINC01516 MIR135B RN7SL402P ZNF839 GEMIN7 DPF1 IGFBP2 AP3M2 LINC01327 RNU2-23P ZNF142 TUBA1C FAU SLC29A2 FBL ZNF524 SDHD DEFB125 TIMM8B CCDC106 U2AF1L4 APOC4 APOC4-APOC2 ATOSB H2AX
RTKN MRPL49 VAMP2 ADGRA1-AS1 COPZ2 ASCL4 MIR5581 ADAM15 CUEDC1 GIPC3 RNU6ATAC38P ANGEL1 F2RL3 TMEM91 PSENEN CELF1 DCDC2B LRRC74A HINFP SSRP1 PTPMT1 FAM151A RN7SL619P NDUFS3 KCNJ14
BCS1L MIR6813 HINT2 CACNA1A CACNA1C-IT1 PAXBP1-AS1 SGCB KIRREL2 MEF2D SHMT2 SYNJ1 EIF3G LINC02166 GIGYF1 RBM12B MOGAT3 NAT16 RND1 FEM1A DDI2 ARHGEF33 SNORD13P3 BLNK RAB1B RNU6-986P
MRPS15 MZB1 BEST2 CALM1 G2E3-AS1 SNORA52 HDGFL2 MZF1-AS1 CACNA1H RNU1-36P TMEM8B GHDC MGAT2 BORCS6 UBE2M TBX19 SLC39A14 RNU6-240P TCN2 CABP2 RPL36AL MIR4754 FIZ1 DHPS CLEC14A
GPR37L1 AADACL4 RBM12B-AS1 RNU5D-2P MIR4288 LINC00867 FAM174C PES1 NAV1 GMFG SAMD4B EFNA2 PLEKHG6 ZNF296 CA11 SNORA5A FNDC10 SDC4 RPS5 MIR606 EFNA3 INAFM1 SCARNA21B MIR6126 PTK6
SNORA5C TSPAN33 KCNK4 COX6B2 MYOZ1 RN7SL405P ANKZF1 P2RX3 ATG9A DEAF1 IGFLR1 ZBTB3 C1QTNF4 RNU6-927P TERF2 IGBP1-AS2 SIGLEC9 COASY ARHGAP33 LAMA5-AS1 C1QTNF9 HM13 SLC34A1 SACK1E TEKTIP1
ZNF784 ZNF865 ZNF580 ZNF581 SPAG8 IQCC SNORA5B NPBWR2 NNAT XBP1 CEBPB-AS1 NDRG2 RN7SL431P MMP23B LINC01730 IRF2BP1 PLIN4 TMEM9 FDX2 ZNF219 RN7SL663P APOBEC4 SIDT1 ODF2-AS1 HAGHL
CCDC78 ZNF696 GFAP ZNHIT2 MACF1 TMEM179B MEIS3 TP53BP1 ARHGEF40 DCST1-AS1 ELOA3DP BRICD5 FKBP4 RN7SL217P CEBPB SNORA79B GNMT MAP1A ENTPD1 GAL3ST1 SERPINB6 MRAS SNORD96A MADCAM1 SLC27A4
PDLIM7 SLC6A1-AS1 MIR6887 SNORA48B TMEM63C LRP4 ISG20L2 RNU6-823P ZNF836 ZDHHC19 AIF1L SLC51A MIR602 CHMP2A PLPPR2 RNU7-29P IRF9 MIR548AL MIR6800 AGMAT METTL25B R3HDML MIR6752 VTRNA1-2 DQX1
TRIM7 PIGH PYGM MIR200CHG MYCL DNTT ATP5F1D MIR199A1 ATRIP CCDC43 RNU6ATAC11P RNU6-1017P RN7SKP91 OTP SETD4 MIR6749 MIR6750 MIR194-2HG MIR194-2 MIR192 EHD1 GPR135 RNU6-1165P GCSH ACTL6B
MIR200C PGM2L1 RN7SL346P WDR24 VEZF1 LINC02901 SNORD95 TIMM17B TUB EFCAB10 CFAP46 SOST NOS3 CDK10 RNU6-1286P SLC23A1 HSD3B2 MIR141 FOS KIF21B PQBP1 RN7SL744P MIR6748 RNU6-634P RPL29
PER1 HDGF MTFMT GATD1 ATN1 ACBD3-AS1 SHFL ZNF276 DPP9 SETD6 LINC01259 PGP ZNF837 TPPP IFI30 SLC25A41 RNF114 ELP5 CNNM4 ADGRB2 VPS9D1 STMN1 GPR62 SNORD126 CASQ1
UBE2C CLDN15 NAA20 RN7SL652P MIR4680 PPP6R1 TMEM221 LEMD1 CACNA1B MIR3917 DEFB124 KRT18 HELZ2 MMP13 EPN1 TUB-AS1 TCIM RNU1-94P PNPLA2 DEDD CFAP53 NKG7 LINC00687 MIR6799 HTRA2
SIAE RLN3 PKD2 ADAP1 CCDC28B NT5M MTRNR2L10 TOB2 BCR TMEM223 SNORD125 RNU4-39P SLC66A3 CASC23 BAD EIF4G3 SEMA3F RLBP1 AUP1 DDIT4-AS1 KRT8 RNU6-608P
